Compounds and their targets, Probes & Drugs
Organism: Homo sapiens
Each line gives the genes, then the name.

HMGCR (cellular pActivity 6.52) -> P16A1
HMGCR (cellular pActivity 6.7) -> L17A
HMGCR (cellular pActivity 6.7) -> P15A1
HMGCR (cellular pActivity 6.7) -> P25A
HMGCR (cellular pActivity 6.76) -> PD173330
HMGCR (cellular pActivity 7.0) -> P22A
HMGCR (competitive inhibitor; biochemical pActivity 7.04) -> DFGYVAE
HMGCR (competitive inhibitor; biochemical pActivity 7.55) -> fluvastatin
HMGCR (inhibitor) -> Tocotrienol
HMGCR (inhibitor) -> MEVALONIC ACID
HMGCR (inhibitor; biochemical pActivity 4.65) -> GLPDGG peptide
HMGCR (inhibitor; biochemical pActivity 5.3) -> compound 9a [Patil et al., 1989]
HMGCR (inhibitor; biochemical pActivity 5.4) -> PD007083
HMGCR (inhibitor; biochemical pActivity 5.7) -> PMID15686906C17
HMGCR (inhibitor; biochemical pActivity 5.83) -> FPYVAE peptide
HMGCR (inhibitor; biochemical pActivity 5.85; cellular pActivity 5.85) -> PMID1527791C29
HMGCR (inhibitor; biochemical pActivity 6.0) -> PMID1656041C4rr
HMGCR (inhibitor; biochemical pActivity 6.0; cellular pActivity 6.0); CYP51A1 (biochemical pActivity 5.3) -> PMID8426367C18
HMGCR (inhibitor; biochemical pActivity 6.3) -> (E)-5-octadecen-7,9-diynoic acid
HMGCR (inhibitor; biochemical pActivity 6.32) -> PMID1992149C13
HMGCR (inhibitor; biochemical pActivity 6.42) -> PMID1656041C11dd
HMGCR (inhibitor; biochemical pActivity 6.43; cellular pActivity 6.43) -> PMID2296036C4i
HMGCR (inhibitor; biochemical pActivity 6.6) -> PMID1656041C11nn
HMGCR (inhibitor; biochemical pActivity 6.7) -> PMID7932551C9
HMGCR (inhibitor; biochemical pActivity 6.8) -> PMID2296027C29
HMGCR (inhibitor; biochemical pActivity 6.82) -> PMID19502059C25d
HMGCR (inhibitor; biochemical pActivity 6.97) -> PMID2153213C1f
HMGCR (inhibitor; biochemical pActivity 6.98) -> PMID15686906C29
HMGCR (inhibitor; biochemical pActivity 7.07) -> compound 17 [PMID: 3701793]
HMGCR (inhibitor; biochemical pActivity 7.3) -> PMID2153213C1e
HMGCR (inhibitor; biochemical pActivity 7.5) -> PMID2296027C25
HMGCR (inhibitor; biochemical pActivity 7.56) -> o-hydroxyatorvastatin
HMGCR (inhibitor; biochemical pActivity 7.6) -> PMID1992138C8b
HMGCR (inhibitor; biochemical pActivity 7.74) -> PMID2153213C2f
HMGCR (inhibitor; biochemical pActivity 7.8) -> compound 3 [Dreyer et al., 1991]
HMGCR (inhibitor; biochemical pActivity 7.89) -> BMY-21950
HMGCR (inhibitor; biochemical pActivity 8.05) -> PMID8246233C28
HMGCR (inhibitor; biochemical pActivity 8.05) -> PMID8246233C5ab
HMGCR (inhibitor; biochemical pActivity 8.1) -> compound 1 [Patel et al., 1991]
HMGCR (inhibitor; biochemical pActivity 8.16) -> PMID1992149C9
